Organism: Candida dubliniensis CD36
Source: Gene Ontology annotations
Aspect: molecular function
Evidence codes: IEA electronic annotation

Genes annotated directly (1):
- CD36_16740 (uncharacterized protein): enables, IEA

GO term: 1-alkyl-2-acetylglycerophosphocholine esterase activity
Catalysis of the reaction: a 1-O-alkyl-2-acetyl-sn-glycero-3-phosphocholine + H2O = 1-O-alkyl-sn-glycero-3-phosphocholine + acetate + H+.
Identifier: GO:0003847
Synonyms: 1-alkyl-2-acetyl-sn-glycero-3-phosphocholine acetohydrolase activity; 2-acetyl-1-alkylglycerophosphocholine esterase activity
Parent terms: is a carboxylic ester hydrolase activity
